Organism: Bradyrhizobium diazoefficiens USDA 110
Source: iModulonDB, dataset modulome
Method: independent component analysis of an RNA expression compendium
Expression variance explained: 1.79%

Member genes:
- bsl5891
- blr4582
- bll5385
- blr3719

iModulon: Translation-2 iModulon
Regulator: Translation
Function: Protein synthesis
Category: Translation
